Kidneyome_SuperPanel (part 2 of 2)
Homo sapiens, PanelApp Australia gene panels (green: diagnostic grade; amber: borderline; red: low evidence)

This panel was updated in Dec'22 and is maintained by the KidGen Collaborative. It contains genes currently associated with Mendelian renal disease.

Parent terms: is a Renal and urinary tract disorders

Genes on the panel, continued:
- INVS (inversin): green, (biallelic; Nephronophthisis 2, infantile, (MIM#602088)) PMID:12872123 PMID:19177160
- IQCB1: green, (biallelic; Senior-Loken syndrome 5, MIM# 609254; MONDO:0012225) PMID:15723066 PMID:21220633
- ITGA3: green, (biallelic; Interstitial lung disease, nephrotic syndrome, and epidermolysis bullosa, congenital, MIM# 614748) PMID:22512483 PMID:25810266
- ITGA8: green, (biallelic; Renal hypodysplasia/aplasia 1, MIM# 191830) PMID:24439109
- ITGB4: red, (biallelic; Epidermolysis bullosa, junctional, with pyloric atresia, MIM#226730) PMID:10873890
- ITSN1: green, (biallelic; Nephrotic syndrome)
- ITSN2: green, (biallelic; Nephrotic syndrome)
- JAG1: green, (monoallelic; Alagille syndrome, MIM#118450); (monoallelic; JAG1-related autosomal dominant tubulointerstitial kidney disease; Alagille syndrome, MONDO:0007318)
- KANK1: red, (biallelic; Nephrotic syndrome) PMID:25961457
- KANK2: green, (biallelic; Nephrotic syndrome, type 16, MIM#617783) PMID:25961457
- KANK4: red, (biallelic) PMID:25961457
- KAT2B: red, (biallelic; steroid-resistant nephrotic syndrome MONDO:0044765, KAT2B-related) PMID:39366742
- KATNIP: red, (biallelic; Joubert syndrome 26, MIM# 616784) PMID:26714646 PMID:27245168
- KCNA1: green, (monoallelic; Episodic ataxia/myokymia syndrome MIM#160120) PMID:32316562 PMID:11026449
- KCNJ1: green, (biallelic; Bartter syndrome, type 2, MIM#241200) PMID:19096086 PMID:12086641
- KCNJ10: green, (biallelic; SESAME syndrome, MIM# 612780) PMID:21849804 PMID:19420365
- KCNJ16: green, (biallelic; deafness; Renal tubulopathy) PMID:33811157 PMID:33840812
- KCNJ5: green, (monoallelic; Hyperaldosteronism, familial, type III, MIM# 613677) PMID:21311022 PMID:22203740; (monoallelic; Hyperaldosteronism, familial, type III, MIM# 613677) PMID:24574546 PMID:22203740
- KDM2B: green, (monoallelic; Neurodevelopmental disorder with congenital cardiac defects and variable renal and ocular abnormalities, MIM# 621474) PMID:40420380 PMID:36322151
- KDM6A: green, (unknown)
- KIAA0586: red, (biallelic; Short-rib thoracic dysplasia 14 with polydactyly, MIM# 616546; Joubert syndrome 23, MIM# 616490) PMID:26166481 PMID:26096313
- KIAA0753: red, (biallelic; Short-rib skeletal dysplasia; Orofaciodigital syndrome XV, MIM# 617127) PMID:29138412 PMID:26643951
- KIF14: green, (biallelic; Microcephaly 20, primary, autosomal recessive, OMIM #617914; ?Meckel syndrome 12, OMIM #616258) | red, (unknown)
- KIF7: red, (biallelic; Acrocallosal syndrome, MIM# 200990; Joubert syndrome 12, MIM# 200990)
- KIRREL1: amber, (biallelic; Nephrotic syndrome, type 23, MIM# 619201) PMID:31472902
- KL: amber, (both monoallelic and biallelic (but biallelic mutations cause a more severe disease form); Hyperphosphatemia; Tumoral calcinosis, hyperphosphatemic, familial, 3 MIM#617994) PMID:17710231 PMID:31013726
- KLHL3: green, (both monoallelic and biallelic; Pseudohypoaldosteronism, type IID, MIM# 614495) PMID:22266938 PMID:22406640; (both monoallelic and biallelic; Pseudohypoaldosteronism, type IID, MIM# 614495) PMID:24821705 PMID:34022862
- KMT2D: green, (unknown)
- KYNU: green, (biallelic; Vertebral, cardiac, renal, and limb defects syndrome 2, MIM#617661) PMID:28792876
- LAGE3: green, (x-linked; Galloway-Mowat syndrome 2, X-linked, MIM# 301006) PMID:28805828
- LAMA5: green, (biallelic; Nephrotic syndrome, type 26 620049) PMID:29534211 PMID:16790509
- LAMB2: green, (biallelic; Pierson syndrome, MIM# 609049; Nephrotic syndrome, type 5, with or without ocular abnormalities, MIM# 614199) PMID:14136829 PMID:15372515
- LCAT: green, (biallelic; Norum disease MIM#245900; Fish-Eye disease, MIM# 136120) PMID:6624548 PMID:30720493; (biallelic; Norum disease, MIM#	245900)
- LHX1: green, (monoallelic; Mayer-Rokitansky-Kuster-Hauser syndrome, MONDO:0017771, LHX1-related) PMID:41632294 PMID:29527097
- LIFR: green, (monoallelic; CAKUT MONDO:0019719, LIFR-related) PMID:28334964 PMID:38025229
- LMNA (lamin A/C): red, (monoallelic; Familial partial lipodystrophy; FSGS) PMID:24080738
- LMX1B: green, (monoallelic; Nail-patella syndrome (MIM#161200), MONDO:0008061; LMX1B-related nephropathy) PMID:27450397 PMID:32457516 | red, (unknown)
- LRIG2: green, (biallelic; Urofacial syndrome 2, MIM# 615112) PMID:23313374 PMID:27855655
- LRP2: green, (biallelic; Donnai-Barrow syndrome, MIM#222448)
- LRP4: green, (unknown)
- LRP5: red, (monoallelic; Polycystic liver disease 4 with or without kidney cysts, MIM#	617875) PMID:25920554 PMID:24706814
- LYZ: green, (monoallelic; Amyloidosis, renal, MIM#105200) PMID:8464497
- LZTFL1: green, (biallelic; Bardet-Biedl syndrome 17 (MIM#615994)) PMID:22510444 PMID:23692385
- MAFB: green, (monoallelic; Multicentric carpotarsal osteolysis syndrome, OMIM#166300) PMID:29396697
- MAGED2 (MAGE family member D2): green, (x-linked; Bartter syndrome, type 5, antenatal, transient, MIM# 300971) PMID:34895150 PMID:35668994
- MAGI2: green, (biallelic; Nephrotic syndrome, type 15, MIM# 617609) PMID:27932480 PMID:25108225
- MAPKBP1: green, (biallelic; Nephronophthisis 20, MIM# 617271; MONDO:0014997) PMID:28089251 PMID:33623699
- MBTPS2: green, (x-linked; IFAP syndrome with or without BRESHECK syndrome MONDO:0100213)
- MEFV: amber, (biallelic; Familial Mediterranean fever MIM#134610; Familial Mediterranean fever MIM#249100)
- MEN1: green, (monoallelic; Multiple endocrine neoplasia 1 MIM#131100)
- MKKS: green, (biallelic; Bardet-Biedl syndrome 6 (MIM#605231); McKusick-Kaufman syndrome, MIM# 236700) PMID:10802661 PMID:10973251
- MKS1: green, (biallelic; Bardet-Biedl syndrome 13, MIM# 615990; MONDO:0014441) PMID:18327255 PMID:24608809
- MMACHC (metabolism of cobalamin associated C): green, (biallelic; Methylmalonic aciduria and homocystinuria, cblC type, MIM#277400)
- MMUT: green, (biallelic; Methylmalonic aciduria, mut(0) type, MIM# 251000) PMID:1977311 PMID:11528502
- MOCOS: green, (biallelic; Xanthinuria type II, MIM#603592) PMID:17368066 PMID:34356852
- MTX2: green, (biallelic; Mandibuloacral dysplasia progeroid syndrome, MIM# 619127; Mandibuloacral dysplasia) PMID:32917887
- MUC1: green, (monoallelic; Medullary cystic kidney disease 1, MIM# 174000) PMID:23396133; (monoallelic; Medullary cystic kidney disease 1 (MIM#174000)) PMID:23396133 PMID:29967284
- MYH9: green, (monoallelic; Macrothrombocytopenia and granulocyte inclusions with or without nephritis or sensorineural hearing loss, MIM# 155100); (unknown)
- MYO1E: green, (biallelic; Glomerulosclerosis, focal segmental, 6, MIM# 614131) PMID:21756023 PMID:31520189
- MYOCD (myocardin): green, (both monoallelic and biallelic; Megabladder; congenital heart disease) PMID:31513549
- NADSYN1: green, (biallelic; Vertebral, cardiac, renal, and limb defects syndrome 3, MONDO:0030077; Vertebral, cardiac, renal, and limb defects syndrome 3, OMIM:618845) PMID:31883644
- NDUFAF6: amber, (biallelic; Fanconi renotubular syndrome 5, MIM#	618913) PMID:27466185
- NEK1: green, (biallelic; Short-rib thoracic dysplasia 6 with or without polydactyly, MIM# 263520) PMID:21211617 PMID:22499340
- NEK8: green, (both monoallelic and biallelic; Renal-hepatic-pancreatic dysplasia 2, MIM# 615415; MONDO:0014174) PMID:33131162 PMID:23418306; (monoallelic; Polycystic kidney disease 8, MIM# 620903) PMID:37598857
- NFIA: green, (monoallelic; Brain malformations with or without urinary tract defects - MIM#613735) PMID:35018717 PMID:33973697
- NFXL1: amber, (biallelic; Syndromic disease (MONDO:0002254), NFXL1-related) PMID:40430072 PMID:41024252
- NHERF1: red, (monoallelic; Nephrolithiasis/osteoporosis, hypophosphatemic, 2, MIM# 612287) PMID:18784102
- NIPBL: green, (unknown)
- NLRP3: green, (monoallelic; Muckle-Wells syndrome, MIM#191900) PMID:28229991
- NOS1AP: green, (biallelic; Nephrotic syndrome, type 22, MIM# 619155)
- NOTCH2 (notch receptor 2): green, (monoallelic; Alagille syndrome 2 (MIM#610205); Hajdu-Cheney syndrome (MIM#102500)) PMID:16773578 PMID:21378985
- NPHP1: green, (biallelic; Nephronophthisis 1, juvenile, MIM# 256100) PMID:23559409
- NPHP3: green, (biallelic; Nephronophthisis 3, MIM# 604387; Renal-hepatic-pancreatic dysplasia 1, MIM# 208540) PMID:19177160 PMID:34013113; (biallelic; Renal-hepatic-pancreatic dysplasia 1, MIM# 208540)
- NPHP4: green, (biallelic; Nephronophthisis 4, MIM# 606966; Senior-Loken syndrome 4, MIM# 606996) PMID:12244321 PMID:12205563
- NPHS1: green, (unknown)
- NPHS2: green, (biallelic; Nephrotic syndrome, type 2 (MIM#600995), AR) PMID:32467597 PMID:30260545 | red, (unknown)
- NPNT: green, (biallelic; Renal agenesis, MONDO:0018470, NPNT-related) PMID:34049960
- NPR1: green, (biallelic; Genetic hypertension MONDO:0015512)
- NR3C1: green, (monoallelic; Glucocorticoid resistance, OMIM # 615962)
- NR3C2: green, (monoallelic; Pseudohypoaldosteronism type I, autosomal dominant, MIM# 177735; MONDO:0008329) PMID:11134129 PMID:11344206; (monoallelic; Pseudohypoaldosteronism type I, autosomal dominant, MIM# 177735; MONDO:0008329) PMID:9662404 PMID:11134129
- NR6A1 (nuclear receptor subfamily 6 group A member 1): green, (monoallelic; Oculovertebral syndrome, MIM# 621277) PMID:39606382 PMID:40774958
- NRIP1: amber, (monoallelic; congenital anomalies of kidney and urinary tract 3 MONDO:0032646) PMID:28381549 PMID:34525250
- NUP107: green, (biallelic; Galloway-Mowat syndrome 7, MIM# 618348) PMID:28280135 PMID:28117080
- NUP133: green, (biallelic; Nephrotic syndrome, type 18, MIM#618177) PMID:30179222
- NUP160: green, (biallelic; Nephrotic syndrome, type 19, MIM#618178) PMID:30179222
- NUP205: amber, (biallelic; Nephrotic syndrome, type 13, MIM#616893) PMID:26878725 PMID:31306055
- NUP37: red, (biallelic; Nephrotic syndrome) PMID:30179222
- NUP85: green, (biallelic; Nephrotic syndrome, type 17, MIM#618176) PMID:30179222
- NUP93: green, (biallelic; Nephrotic syndrome, type 12, MIM#616892) PMID:26878725
- OCRL: green, (x-linked; Dent disease 2, MIM #300555; Lowe syndrome, MIM# 309000); (x-linked; Dent disease 2, MIM#300555; Lowe syndrome, MIM#309000) | red, (unknown)
- OFD1: green, (x-linked; Orofaciodigital syndrome I, MIM# 311200; Joubert syndrome 10, MIM# 300804) PMID:19800048 PMID:22353940
- OSGEP: green, (biallelic; Galloway-Mowat syndrome 3, MIM# 617729) PMID:28805828 PMID:28272532
- OSMR: green, (monoallelic; primary cutaneous amyloidosis MONDO:0015301) PMID:19375894 PMID:19528426
- OXGR1: amber, (monoallelic; Nephrolithiasis, calcium oxalate, 2, with nephrocalcinosis, MIM# 620374)
- P3H2: green, (biallelic; Myopia, high, with cataract and vitreoretinal degeneration (MIM# 614292); Proteinuria, P3H2-related MONDO:0003634) PMID:35499085
- PAN2: green, (biallelic; Developmental delay with variable cardiac and renal congenital anomalies and dysmoprhic facies, MIM#	621384) PMID:29620724
- PAX2 (paired box 2): green, (monoallelic; Papillorenal syndrome, MIM# 120330; Renal coloboma syndrome, MONDO:0007352) PMID:21654726 PMID:24676634; (monoallelic; Glomerulosclerosis, focal segmental, 7, MIM#616002) PMID:24676634
- PBX1: green, (monoallelic; Congenital anomalies of kidney and urinary tract syndrome with or without hearing loss, abnormal ears, or developmental delay, OMIM #617641) PMID:28566479 PMID:29036646
- PCBD1: green, (biallelic; Hyperphenylalaninemia, BH4-deficient, D, MIM# 264070) PMID:24848070 PMID:24204001
- PDE3A: green, (monoallelic; Hypertension and brachydactyly syndrome, MIM# 112410) PMID:25961942
- PDE6D: red, (biallelic; Joubert syndrome 22, OMIM #615665) PMID:24166846
- PDIA6: green, (biallelic; multiple congenital anomalies, MONDO:0019042, PDIA6-related) PMID:40974269 PMID:35856135
- PDSS2 (decaprenyl diphosphate synthase subunit 2): green, (unknown)
- PHEX: green, (x-linked; Hypophosphatemic rickets, X-linked dominant; OMIM #307800) PMID:31065622
- PKD1: green, (both monoallelic and biallelic (but biallelic mutations cause a more severe disease form); Polycystic kidney disease 1, MIM# 173900)
- PKD2: green, (monoallelic; Polycystic kidney disease 2, MIM#613095 AD)
- PKHD1: green, (both monoallelic and biallelic (but biallelic mutations cause a more severe disease form); Polycystic kidney disease 4, with or without hepatic disease, MIM# 263200); (biallelic; Polycystic kidney disease 4, with or without hepatic disease, MIM#	263200)
- PLCE1: green, (biallelic; Nephrotic syndrome, type 3, MIM# 610725) PMID:17086182 PMID:18065803
- PMM2: green, (biallelic; Hyperinsulinaemic Hypoglycaemia and Polycystic Kidney Disease (HIPKD), MONDO:0020642, PMM2-related) PMID:28373276 PMID:32595772
- POC1B: red, (biallelic; Cone-rod dystrophy 20, MIM#615973)
- PODXL (podocalyxin like): green, (both monoallelic and biallelic; Nephrotic syndrome)
- PRDM15 (PR/SET domain 15): amber, (biallelic; Steroid resistant nephrotic syndrome) PMID:31950080
- PRKCSH (PRKCSH beta subunit of glucosidase II): green, (monoallelic; Polycystic liver disease 1, MIM# 174050, with or without kidney cysts) PMID:12577059
- PSKH1: green, (biallelic; Cholestasis, progressive familial intrahepatic, 13, MIM# 620962)
- PTCH1: amber, (monoallelic; Exstrophy-epispadias complex MONDO:0017919, PTCH1-related)
- PTH: green, (both monoallelic and biallelic; Hypoparathyroidism, familial isolated 1, MIM# 146200)
- PTH1R: green, (both monoallelic and biallelic; Metaphyseal chondrodysplasia, Murk Jansen type MIM#156400; Failure of tooth eruption, primary MIM#125350) PMID:7701349 PMID:17164305
- PTPRO: green, (biallelic; Nephrotic syndrome, type 6, MIM# 614196) PMID:21722858 PMID:34546508
- RCAN1: amber, (monoallelic; Focal segmental glomerulosclerosis MONDO:0100313, RCAN1-related) PMID:33863784
- REN: green, (biallelic; Renal tubular dysgenesis, MIM# 267430); (monoallelic; Autosomal dominant tubulointerstitial disease) PMID:31586593 PMID:31406136
- RET (ret proto-oncogene): green, (monoallelic; CAKUT MONDO:0019719, RET-related) PMID:22729463; (monoallelic; Multiple endocrine neoplasia IIB, MIM# 162300; Multiple endocrine neoplasia IIA, MIM# 171400) PMID:8099202 PMID:7906866
- RMND1: green, (biallelic; Combined oxidative phosphorylation deficiency 11 MIM#614922) PMID:18835491 PMID:23022099
- ROBO1: green, (biallelic; Neurooculorenal syndrome, MIM#	620305)
- ROBO2: green, (monoallelic; Vesicoureteral reflux 2 - MIM#610878; CAKUT) PMID:18235093 PMID:19350278
- ROR2 (ROR family WNT receptor 2): green, (unknown)
- RPGRIP1L: green, (biallelic; Joubert syndrome 7, MIM# 611560; Meckel syndrome 5, MIM# 611561) PMID:17558409 PMID:17558407
- RRAGD (Ras related GTP binding D): green, (monoallelic; Inherited renal tubular disease, MONDO:0015962, RRAGD-related; dilated cardiomyopathy) PMID:34607910
- RRM2B: green, (biallelic; Rod-cone dystrophy, sensorineural deafness, and Fanconi-type renal dysfunction, MIM# 268315; Mitochondrial DNA depletion syndrome 8A (encephalomyopathic type wi) PMID:32827185 PMID:24741716
- SALL1: green, (unknown)
- SALL4: green, (monoallelic; SALL4- related disorders) PMID:20301547
- SARS2: green, (biallelic; neurodevelopmental disorder MONDO#070009, SARS1-related) PMID:35790048 PMID:28236339
- SCARB2: green, (biallelic; Progressive Myoclonus Epilepsy, MONDO:0020074; Epilepsy, progressive myoclonic 4, with or without renal failure, MIM #254900) PMID:18308289 PMID:18424452
- SCLT1: green, (biallelic; Senior-Loken syndrome; Bardet-Biedl syndrome) PMID:28486600 PMID:30425282
- SCN4A (sodium voltage-gated channel alpha subunit 4): green, (both monoallelic and biallelic; Myotonia congenita, atypical, acetazolamide-responsive , MIM#608390; Myasthenic syndrome, congenital, 16, MIM# 614198) PMID:34671263 PMID:11591859
- SCNN1A: green, (both monoallelic and biallelic; Bronchiectasis with or without elevated sweat chloride 2 613021 AD; Pseudohypoaldosteronism, type I 264350 AR.) PMID:28710092 PMID:31301676; (both monoallelic and biallelic; ?Liddle syndrome 3 618126 AD; Bronchiectasis with or without elevated sweat chloride 2 613021 AD) PMID:31301676 PMID:28710092
- SCNN1B: green, (both monoallelic and biallelic; Pseudohypoaldosteronism, type I, MIM# 264350; Liddle syndrome 1, MIM# 177200) PMID:8589714; (both monoallelic and biallelic; Liddle syndrome 1, MIM# 177200; Pseudohypoaldosteronism, type I, MIM# 264350)
- SCNN1G: green, (both monoallelic and biallelic; Liddle syndrome 2, MIM# 618114; Pseudohypoaldosteronism, type I, MIM# 264350); (both monoallelic and biallelic; Pseudohypoaldosteronism, type I, MIM# 264350; Liddle syndrome 2, MIM# 618114) PMID:22207244 PMID:31655555
- SDCCAG8: green, (biallelic; Bardet-Biedl syndrome 16, MIM# 615993; MONDO:0014444) PMID:20835237 PMID:22626039
- SEC16B: amber, (monoallelic; Polycystic liver disease (with or without kidney cysts), MONDO:0000447, SEC16B-related)
- SEC61A1: green, (monoallelic; Hyperuricemic nephropathy, familial juvenile, 4, MIM# 617056) PMID:27392076
- SEC63 (SEC63 protein translocation regulator): green, (monoallelic; Polycystic liver disease 2, MIM#617004) PMID:15133510
- SEMA3A: red, (unknown)
- SGPL1: green, (biallelic; RENI syndrome (MIM#617575)) PMID:28165343 PMID:28165339
- SHROOM4 (shroom family member 4): green, (x-linked; Congenital anomaly of the kidney and urinary tracy (CAKUT), SHROOM4-related, MONDO:0019719) PMID:36379543
- SIX1: red, (monoallelic; Branchiootic syndrome 3, MIM#608389; Deafness, autosomal dominant 23, MIM# 605192)
- SIX2: red, (monoallelic; CAKUT, MONDO:0019719, SIX2-related) PMID:24429398
- SIX5: red, (monoallelic; Branchiootorenal syndrome 2, MIM# 610896) PMID:17357085 PMID:33624842
- SLC12A1: green, (biallelic; Bartter syndrome, type 1, OMIM #601678)
- SLC12A3: green, (biallelic; Gitelman syndrome, MIM# 263800) PMID:8528245 PMID:11102542
- SLC1A1: amber, (biallelic; Dicarboxylic aminoaciduria, MIM# 222730) PMID:21123949
- SLC20A1: green, (monoallelic; Bladder-Exstrophy-Epispadias Complex (BEEC), MONDO:0017919, SLC20A1-related) PMID:32850778 PMID:27013921
- SLC22A12: green, (biallelic; Hypouricemia, renal, MIM# 220150, MONDO:0020728) PMID:34756726 PMID:34412930
- SLC25A25: red, (monoallelic; Nephrolithiasis MONDO:0008171,SLC25A25 related) PMID:34346195
- SLC26A1: red, (both monoallelic and biallelic; Nephrolithiasis, calcium oxalate, MIM#167030) PMID:27125215 PMID:20160351
- SLC2A2: green, (biallelic; Fanconi-Bickel syndrome, MIM# 227810) PMID:22145468 PMID:30950137
- SLC2A9: green, (both monoallelic and biallelic (but biallelic mutations cause a more severe disease form); Hypouricaemia, renal, 2, MIM# 612076) PMID:19926891 PMID:25966807
- SLC34A1: green, (both monoallelic and biallelic; Nephrolithiasis/osteoporosis, hypophosphatemic, 1 612286; Hypercalcaemia, infantile, 2 MIM#616963) PMID:33099630 PMID:32216560
- SLC34A3: green, (biallelic; Hypophosphataemic rickets with hypercalciuria, (MIM#241530)) PMID:32524022; (biallelic; Hypophosphataemic rickets with hypercalciuria, (MIM#241530)) PMID:37981601
- SLC36A2: amber, (both monoallelic and biallelic; Iminoglycinuria, digenic MIM#242600; Hyperglycinuria MIM#138500) PMID:26141664 PMID:19033659
- SLC3A1: green, (both monoallelic and biallelic; Cystinuria, MIM# 220100) PMID:25964309
- SLC41A1: red, (biallelic; Nephronophthisis-like nephropathy 2, MIM# 619468) PMID:23661805
- SLC4A1: green, (both monoallelic and biallelic; Distal renal tubular acidosis 4 with haemolytic anaemia, MIM# 611590; MONDO:0012700) PMID:10926824 PMID:9312167
- SLC4A4: green, (biallelic; Hemiplegic migraine; Renal tubular acidosis, proximal, with ocular abnormalities, MIM# 604278) PMID:29914390 PMID:10545938
- SLC5A2: green, (both monoallelic and biallelic (but biallelic mutations cause a more severe disease form); Renal glucosuria, MIM#	233100) PMID:21165652 PMID:12436245
- SLC6A19: green, (both monoallelic and biallelic; Hyperglycinuria, MIM# 138500; Hartnup disorder, MIM# 234500) PMID:15286788
- SLC6A20 (solute carrier family 6 member 20): red, (monoallelic; Hyperglycinuria, MIM# 138500) PMID:24816252 PMID:19033659
- SLC6A6: red, (monoallelic; Primary hyperoxaluria, MONDO:0002474, SLC26A6-related) PMID:35115415 PMID:21170874
- SLC7A7: green, (biallelic; Lysinuric protein intolerance, MIM# 222700) PMID:10080182 PMID:18716612
- SLC7A9: green, (both monoallelic and biallelic; Cystinuria, MIM# 220100) PMID:10471498
- SLIT2: amber, (monoallelic; CAKUT MONDO:0019719, SLIT2-related) PMID:26026792 PMID:15130495
- SMARCAL1 (SNF2 related chromatin remodeling annealing helicase 1): green, (unknown)
- SON (SON DNA and RNA binding protein): green, (monoallelic; ZTTK syndrome, MIM# 617140) PMID:27545680 PMID:27545676
- SOX11: amber, (monoallelic; Congenital abnormalities of the kidneys and urinary tract) PMID:29459093 PMID:24886874
- SOX17: red, (monoallelic; Vesicoureteral reflux 3; OMIM #613674) PMID:20960469
- SPRY2 (sprouty RTK signaling antagonist 2): red, (monoallelic; {?IgA nephropathy, susceptibility to, 3}	MIM#616818) PMID:25782674
- SRGAP1: amber, (monoallelic; CAKUT, MONDO:0019719, SRGAP1-related) PMID:26026792
- STRA6: green, (biallelic; Microphthalmia, isolated, with coloboma 8, MIM#601186)
- STRADA: green, (biallelic; Polyhydramnios, megalencephaly, and symptomatic epilepsy; OMIM #611087)
- STX16: green, (monoallelic; Pseudohypoparathyroidism, type IB, MIM#603233) PMID:27338644 PMID:15579741
- SYNPO2: red, (biallelic; Nephrotic Syndrome MONDO:0005377) PMID:36847718 PMID:33615072
- TBC1D1: green, (monoallelic; CAKUT) PMID:26572137
- TBC1D31: red, (biallelic; congenital anomaly of kidney and urinary tract MONDO:0019719, TBC1D31-related) PMID:37468454
- TBC1D8B: green, (x-linked; Nephrotic syndrome, type 20, MIM# 301028) PMID:30661770
- TBCE: green, (biallelic; Hypoparathyroidism-retardation-dysmorphism syndrome, OMIM #241410) PMID:27666369
- TBX18: green, (monoallelic; Congenital anomalies of kidney and urinary tract 2, MIM# 143400) PMID:26235987
- TBX6: green, (biallelic; Mayer-Rokitansky-K ster-Hauser syndrome, MONDO:0017771, TBX6-related; Combined skeletal-kidney dysplasia syndrome)
- TCTN1 (tectonic family member 1): red, (biallelic; Joubert syndrome 13, MIM# 614173) PMID:21725307 PMID:26477546
- TCTN2: green, (biallelic; Joubert syndrome 24, MIM# 616654; MONDO:0014724) PMID:21462283 PMID:21565611
- TCTN3: green, (biallelic; Joubert syndrome 18, MIM# 614815; MONDO:0013896) PMID:22883145 PMID:32139166
- TFAP2A: green, (monoallelic; Branchiooculofacial syndrome, MIM# 113620)
- TFCP2L1: amber, (biallelic; Inherited renal tubular disease, MONDO:0015962, TFGP2L1-related) PMID:40569305 PMID:33097957
- THBD: red, (monoallelic; {Hemolytic uremic syndrome, atypical, susceptibility to, 6}; OMIM #612926) PMID:19625716
- TMEM107 (transmembrane protein 107): amber, (biallelic; Meckel syndrome 13 (MIM#617562); Orofaciodigital syndrome XVI (MIM#617563)) PMID:26595381 PMID:26123494
- TMEM138: green, (biallelic; Joubert syndrome 16, MIM# 614465; MONDO:0013764) PMID:22282472 PMID:28102635
- TMEM17: green, (biallelic; Meckel syndrome MONDO:0018921, TMEM17-related)
- TMEM216: green, (biallelic; Joubert syndrome 2, MIM# 608091; Meckel syndrome 2, MIM# 603194) PMID:20036350 PMID:20512146
- TMEM231: green, (biallelic; Joubert syndrome 20, MIM# 614970; MONDO:0013994) PMID:23012439 PMID:23349226
- TMEM237: green, (biallelic; Joubert syndrome 14, MIM# 614424) PMID:22152675
- TMEM260: green, (biallelic; Structural heart defects and renal anomalies syndrome, MIM# 617478) PMID:28318500 PMID:34612517
- TMEM67: green, (biallelic; Nephronophthisis 11, MIM# 613550; Joubert syndrome 6, MIM# 610688) PMID:16415887 PMID:17377820
- TMEM72: amber, (biallelic; Nephronophthisis, MONDO:0019005, TMEM72-related) PMID:41308066
- TNS2: green, (biallelic; Nephrotic syndrome) PMID:29773874
- TNXB: amber, (monoallelic; Vesicoureteral reflux 8, MIM# 615963) PMID:23620400 PMID:26408188
- TOP2B: green, (monoallelic; B-cell immunodeficiency, distal limb anomalies, and urogenital malformations, MIM# 609296) PMID:31409799
- TP53RK: green, (biallelic; Galloway-Mowat syndrome 4, MIM# 617730) PMID:28805828 PMID:30053862
- TPRKB: green, (biallelic; Galloway-Mowat syndrome 5, OMIM #617731) PMID:28805828 PMID:30053862
- TRAP1: green, (biallelic; Syndromic disease, MONDO:0002254, TRAP1-related) PMID:24152966
- TRIM32: red, (biallelic; Bardet-Biedl syndrome 11, MIM# 615988) PMID:16606853
- TRIM8: green, (monoallelic; Focal segmental glomerulosclerosis and neurodevelopmental syndrome, MIM# 619428; Intellectual disability) PMID:30244534 PMID:32193649
- TRPC6 (transient receptor potential cation channel subfamily C member 6): green, (monoallelic; Glomerulosclerosis, focal segmental, 2, MIM# 603965) PMID:15879175 PMID:15924139
- TRPM6: green, (biallelic; Hypomagnesaemia 1, intestinal (MIM#602014)) PMID:21669885
- TRPM7: green, (monoallelic; Familial primary hypomagnesemia, MONDO:0018100, TRPM7-related) PMID:35561741 PMID:35712613
- TRPV5: red, (biallelic; TRPV5-related hypercalciuria (MONDO:0009550)) PMID:38528055 PMID:14679186
- TSC1 (TSC complex subunit 1): green, (monoallelic; Tuberous sclerosis-1, MIM#191100) PMID:32917966
- TSC2: green, (monoallelic; Tuberous sclerosis-2, MIM# 613254)
- TSEN2: green, (biallelic; TRACK syndrome)
- TSHZ3: amber, (monoallelic; congenital anomaly of kidney and urinary tract MONDO:0019719) PMID:27668656 PMID:34919690
- TTC21B: green, (biallelic; Glomerular disorder (MONDO:0019722), TTC21B-related) PMID:35289079 PMID:26940125; (biallelic; Nephronophthisis 12, MIM# 613820; Short-rib thoracic dysplasia 4 with or without polydactyly, MIM# 613819) PMID:29068549 PMID:25492405
- TTC8: green, (biallelic; Bardet-Biedl syndrome 8, MIM# 615985) PMID:14520415 PMID:19797195
- TTR: green, (monoallelic; hereditary ATTR amyloidosis MONDO:0017132) PMID:20301373 PMID:38484868
- TULP3: green, (biallelic; Hepatorenocardiac degenerative fibrosis, MIM# 619902)
- TXNDC15: green, (biallelic; Meckel syndrome 14, MIM# 619879) PMID:41518077 PMID:39679447
- UGGT1: amber, (biallelic; Congenital disorder of glycosylation, type IICC, MIM# 621381)
- UMOD: green, (monoallelic; Autosomal Dominant Tubulointerstitial disease (ADTKD-UMOD); Glomerulocystic kidney disease with hyperuricemia and isosthenuria 609886) PMID:32954071 PMID:32847529; (monoallelic; Tubulointerstitial kidney disease, autosomal dominant, 1, MIM# 162000) PMID:40533238 PMID:23988501; (monoallelic; Hyperuricemic nephropathy, familial juvenile 1, MIM#	162000) PMID:12471200 PMID:12629136 | red, (unknown)
- UPK3A: red, (unknown; Congenital anomaly of kidney and urinary tract, MONDO:0019719)
- USP33: red, (monoallelic; Renal hypertension MONDO:0001105) PMID:36928819
- VDR: green, (biallelic; Rickets, vitamin D-resistant, type IIA, MIM# 277440) PMID:17970811 PMID:9005998
- VHL (von Hippel-Lindau tumor suppressor): green, (monoallelic; von Hippel-Lindau syndrome, MIM#	193300)
- VIPAS39: green, (biallelic; Arthrogryposis, renal dysfunction, and cholestasis 2, MIM#613404) PMID:20190753 PMID:35151346
- VPS33B: green, (biallelic; Arthrogryposis, renal dysfunction, and cholestasis 1 (MIM#208085)) PMID:31777725 PMID:31240160
- VTN: red, (monoallelic; Atypical haemolytic uraemic syndrome) PMID:30377230
- WBP11: green, (monoallelic; Vertebral, cardiac, tracheoesophageal, renal, and limb defects, MIM#	619227; malformation syndrome affecting the cardiac, skeletal, gastrointestinal and renal s) PMID:33276377
- WDPCP: green, (biallelic; Bardet-Biedl syndrome 15, MIM# 615992; OFD) PMID:20671153 PMID:25427950
- WDR19: green, (biallelic; Nephronophthisis 13, MIM# 614377; Senior-Loken syndrome 8, MIM# 616307) PMID:22019273 PMID:23559409
- WDR35: green, (biallelic; Short-rib thoracic dysplasia 7 with or without polydactyly, MIM#614091; MONDO:0013569) PMID:21473986
- WDR4: green, (biallelic; Galloway-Mowat syndrome 6, OMIM #618347)
- WDR44: green, (x-linked; Ciliopathy, MONDO:0005308, WDR44-related)
- WDR72: green, (biallelic; Amelogenesis imperfecta, type IIA3, MIM# 613211; Distal RTA) PMID:30028803 PMID:30779877
- WDR73: green, (unknown)
- WLS (Wnt ligand secretion mediator): green, (biallelic; Zaki syndrome, MIM#619648)
- WNK1: green, (monoallelic; Pseudohypoaldosteronism 2C (PHA2C), MIM#614492) PMID:11498583 PMID:11498583; (monoallelic; Pseudohypoaldosteronism 2C (PHA2C), MIM#614492) PMID:11498583 PMID:32790646
- WNK4: green, (monoallelic; Pseudohypoaldosteronism, type IIB, MIM# 614491) PMID:31044551 PMID:22266938; (monoallelic; Pseudohypoaldosteronism, type IIB, MIM# 614491) PMID:22266938 PMID:31044551
- WNT11: red, (biallelic; Laterality defects; complex congenital heart defects)
- WNT4: amber, (biallelic; SERKAL syndrome; OMIM #611812) PMID:18179883
- WNT5A: green, (monoallelic; Robinow syndrome, autosomal dominant 1, MIM#180700)
- WNT9B: amber, (biallelic; Renal agenesis/hypoplasia/dysplasia, no OMIM #)
- WT1: green, (monoallelic; Denys-Drash syndrome, MIM# 194080; Frasier syndrome, MIM#136680)
- XDH: green, (biallelic; Xanthinuria, type I (MIM#278300)) PMID:32071838
- XPNPEP3: green, (biallelic; Nephronophthisis-like nephropathy 1, OMIM #613159) PMID:20179356 PMID:32660933
- XPO5: red, (biallelic; Nephrotic syndrome) PMID:26878725
- YRDC: green, (biallelic; Galloway-Mowat syndrome) PMID:31481669
- ZIC3: green, (x-linked; VACTERL association, X-linked, MIM#314390)
- ZMYM2: green, (monoallelic; Neurodevelopmental-craniofacial syndrome with variable renal and cardiac abnormalities, MIM# 619522) PMID:32891193
- ZNF423: green, (biallelic; Nephronophthisis 14, MIM# 614844) PMID:22863007 PMID:26539891
- ZNG1A: red, (biallelic; CAKUT) PMID:31862704
